# BRL-55473

Organism: Homo sapiens
Source: Probes & Drugs

Targets (5):
- CHRM3 (cholinergic receptor muscarinic 3): biochemical pActivity 6.9
- CHRM1 (cholinergic receptor muscarinic 1): biochemical pActivity 6.9
- CHRM5 (cholinergic receptor muscarinic 5): biochemical pActivity 6.9
- CHRM2 (cholinergic receptor muscarinic 2): biochemical pActivity 6.9
- CHRM4 (cholinergic receptor muscarinic 4): biochemical pActivity 6.9
